heart trabecula formation
Homo sapiens, Harmonizome dataset GO Biological Process Annotations 2015

The process of creating a trabecula in the heart. A trabecula is a tissue element in the form of a small beam, strut or rod. (Gene Ontology, GO_0060347)

Link: http://amigo.geneontology.org/amigo/term/GO:0060347
Set type: biological process

Genes (15):
- NKX2-5 (NK2 homeobox 5)
- HEY1 (hes related family bHLH transcription factor with YRPW motif 1)
- ADAMTS1 (ADAM metallopeptidase with thrombospondin type 1 motif 1)
- BMP10 (bone morphogenetic protein 10)
- FKBP1A (FKBP prolyl isomerase 1A)
- OVOL2 (ovo like zinc finger 2)
- FHL2 (four and a half LIM domains 2)
- HEY2 (hes related family bHLH transcription factor with YRPW motif 2)
- SMARCA4 (SWI/SNF related BAF chromatin remodeling complex subunit ATPase 4)
- EGLN1 (egl-9 family hypoxia inducible factor 1)
- RBP4 (retinol binding protein 4)
- SRF (serum response factor)
- TEK (TEK receptor tyrosine kinase)
- TGFBR3 (transforming growth factor beta receptor 3)
- CAV3 (caveolin 3)
